Disease: Leg Ulcer
Species: Homo sapiens
Database: Rat Genome Database disease ontology annotations
Description: Ulceration of the skin and underlying structures of the lower extremity. About 90% of the cases are due to venous insufficiency (VARICOSE ULCER), 5% to arterial disease, and the remaining 5% to other causes.
Identifier: DOID:9001347
Synonyms: Leg Ulcers
Parent terms: is a ulcer of lower limbs
Child terms with annotated genes: Varicose Ulcer (5); Foot Ulcer (19)
Evidence codes: IAGP association of genotype and phenotype

Genes annotated directly (1):
- FGFR2 (fibroblast growth factor receptor 2): IAGP PMID:15854058

Further genes annotated to more specific terms (23):
- MBL2 (mannose binding lectin 2)
- HFE (homeostatic iron regulator)
- IL15 (interleukin 15)
- MMP9 (matrix metallopeptidase 9)
- AGER (advanced glycosylation end-product specific receptor)
- ADIPOQ (adiponectin, C1Q and collagen domain containing)
- H19 (H19 imprinted maternally expressed transcript)
- MIR210 (microRNA 210)
- NOTCH1 (notch receptor 1)
- PLAT (plasminogen activator, tissue type)
- MIR17 (microRNA 17)
- HSPA1B (heat shock protein family A (Hsp70) member 1B)
- ESR2 (estrogen receptor 2)
- PTX3 (pentraxin 3)
- GJA1 (gap junction protein alpha 1)
- HIF1A (hypoxia inducible factor 1 subunit alpha)
- MIR21 (microRNA 21)
- CRP (C-reactive protein)
- LEPR (leptin receptor)
- CXCL10 (C-X-C motif chemokine ligand 10)
- TLR4 (toll like receptor 4)
- IGF1 (insulin like growth factor 1)
- ITGAM (integrin subunit alpha M)
